# perturbed

Organism: Homo sapiens
Source: Harmonizome dataset GeneRIF Biological Term Annotations
Set type: biological term
Association: gene-biological term associations from literature-supported statements describing functions of genes
Measurement: association by literature curation

Genes (79):
EPHB1, CRYGD, NPC1, PRKCE, GFAP, RANBP2, ELAVL1, SLC6A3, CCM2, SNRNP200, IL17A, HAVCR2, CDH2, CAV1, F2, FSCN1, PRKCA, CTNNB1, APP, NRCAM, TGM2, ITGB1, FOXM1, PDPK1, TLN1,
HIC1, STS, PLP1, HTR6, AMELX, F2R, PTEN, TGFB1, HMMR, SOD1, SMAD3, ZFP36, NEWENTRY, IFNG, CDKN2B, PLA2G2A, CAMP, LGALS9, MPP1, KCNJ10, EPHA3, MARCHF2, CYP19A1, TIA1, EDN1,
EPHA7, BRCA1, TOR1A, MECP2, PROC, GATA1, PRELP, CRYAB, CRYAA, DEGS1, PML, CCND3, CCR6, SRCAP, CDH1, PGRMC1, ITGA5, USP7, TNFSF13B, SLC5A1, H2AX, TARDBP, RHOD, OCLN, CCND1,
FYN, KCNK2, MTOR, CCND2
